# vascular associated smooth muscle cell development

Organism: Homo sapiens
Source: Harmonizome dataset GO Biological Process Annotations 2025
Set type: biological process
Association: gene-biological process associations from curated gene annotations
Measurement: association by literature curation

Genes (7):
NOTCH1 EFEMP2 HEY2 RAMP2 ENG LOC102724023 VEGFA

Link: http://amigo.geneontology.org/amigo/term/GO:0097084
